palmitoyl-CoA ligase activity
Mus musculus, Gene Ontology annotations

Catalysis of the reaction: ATP + palmitic acid + CoA = AMP + diphosphate + palmitoyl-CoA.

Identifier: GO:0090433
Synonyms: palmitoyl-CoA synthetase activity
Parent terms: is a long-chain fatty acid-CoA ligase activity
Aspect: molecular function
Evidence codes: IEA electronic annotation; IMP mutant phenotype; ISO sequence orthology

Genes annotated directly (2):
- Acsl1 (acyl-CoA synthetase long-chain family member 1): enables, IMP (occurs in mitochondrial outer membrane) PMID:20620995
- Slc27a4 (solute carrier family 27 (fatty acid transporter), member 4): enables, IEA; ISO
